Organism: Mus musculus
Source: miEAA, miRWalk GO mature

microRNAs (8):
- mmu-miR-34b-5p
- mmu-miR-9-5p
- mmu-miR-340-5p
- mmu-miR-425-5p
- mmu-miR-136-5p
- mmu-miR-149-5p
- mmu-miR-758-3p
- mmu-miR-124-3p

microRNA set: GO0004571 mannosyl oligosaccharide 1 2 alpha mannosidase activity
